Transcription factor: TGIF2 (TGFB induced factor homeobox 2)
Species: Homo sapiens
Database: ChEA3 tissue library, cervix
Content: genes co-expressed with the factor in samples of this tissue

Co-expressed genes (300):
NUP54, FOXN2, CTNNBL1, APTX, LYPLA1, MRPS22, TMEM17, CCNA1, RNF138, RAP1GDS1, AUNIP, PLEKHF2, PAK1, CYCS, MAGOH, SPAG1, TEX30, RBBP8, PLPBP, ARL5B, RBM18, PAFAH1B2, VTA1, UBE2K, SINHCAF,
FAM167A, CTD-2021K4.1, PECR, MTHFD2, RPE, BTBD10, CEBPG, FERRY3, ABCE1, RALB, ISCA2, C4orf46, ENOPH1, DCUN1D1, PRPF4, MLF1, SEC24B, RLIG1, DBF4, ABCA11P, VRK1, GEMIN2, RNF41, MED30, TMEM38B,
UBA6, RIPK2, FDX1, B3GNT5, MB21D2, CTSV, DCK, CTSC, ABHD13, HMCES, BIVM, ELAVL2, CA2, BCL7A, PRIM1, LGALSL, TGDS, FASTKD2, NEIL3, LYAR, UBE2N, GRPEL1, NECAP1, TIPRL, GTF2H3,
BCAP29, IL1RAP, PRORP, RCHY1, RBM27, CHMP5, PLAAT1, TRAPPC13, GPR19, LIG4, DUSP6, B3GNT2, ENPP4, SMIM30, CASP3, ASNSP1, SDAD1, ELOVL7, PLS1, SLC35F2, FAF2, MED21, ZNF391, SRP54, PFN2,
SMU1, NAA15, AREG, UBE2D3, PPP6C, PAQR9, ACTR3, NIPAL1, HES2, MELK, C2CD4C, METAP1, NRG1, IFNLR1, EIF2S1, DTD2, KDM1B, PTBP3, FARSB, AP1AR, CLDN12, CDC37L1, CISD2, CALM2, TXNDC9,
PPAT, SPRYD7, NUP58, HMOX2, MREG, GCH1, FAM114A2, RGS20, EPB41L4B, PEX3, SIX1, DNAJA2, HNF4G, SDE2, B4GALT5, PSMD12, PSMD14, CYRIB, MRPL50, MAPRE1, N4BP1, PCCB, FAR1, GSTCD, RAC2,
TRMT6, GALNT3, SERPINB2, ARG2, CPNE4, PTPN1, OTUD4, NANP, INMT-MINDY4, CIMIP2C, LHX6, SEC23B, MOB3B, CSTF1, RRAS2, AC008522.1, PGM2, KATNA1, TRMT10A, ARL6, XDH, CRLF3, PALS1, GMPR2, GPR180,
CXCL3, VBP1, BTF3L4, STK4, SUMO1, EMB, SERP1, G3BP1, FDX1P1, RNF43, RP11-101E3.5, DCAF4, POLR1F, MAD2L1, CTA-313A17.3, GJB2, CKS2, CIPC, RAB3IP, MTMR6, SLC25A17, AZIN1, TRNP1, SAR1A, BMP2K,
BLOC1S5-TXNDC5, GLS2, ZNF518B, LDHC, HMGA2, SLBP, ANAPC10, RP11-137J7.3, UTP18, SMAP2, USP37, SIKE1, PLAA, PAIP2B, CHRNB1, NEDD8, SH2D5, STK24, KIF3A, CTCFL, DSCC1, SELENOT, ERH, PITPNB, STARD3NL,
CDS1, CD40, GINS1, IGF2BP2, ALKBH8, BUB1, OSBPL11, ZNF878, MCM10, SLC31A1, TAF1A, RP4-539M6.19, NXT2, BEX1, SSR3, PAQR3, PPP1R14C, EEF1E1, CCNA2, TDRP, ZNF670, CWH43, SEC11C, BPGM, NUP43,
ANKRD20A10P, SLC25A15, STK24P1, LAMA3, YME1L1, SNX4, SNX24, PSMC6, ZNF654, TGFA, PARL, PRELID3B, MYEF2, MAK16, TMCC1, HSPE1-MOB4, DLD, BMAL2, CD2AP, YWHAZ, CDC50B, PPP2R5C, C1orf210, ABHD10, MTRES1,
COMMD2, CGB7, ZNF542P, CRNKL1, THBD, TMED8, DENR, CHAC2, BMAL1, ISM2, MRPL30P1, UAP1, RBM11, POLR3G, FKBP5, HIGD1A, RASA2, MYL12A, EIF4E3, PHYHIPL, ZBED2, CTC-454I21.3, NEMP1, KLHL23, NCK1
